RNA polymerase II CTD heptapeptide repeat S5 kinase activity
Rattus norvegicus, Gene Ontology annotations

Catalysis of the reaction: ATP + RNA polymerase II large subunit CTD heptapeptide repeat (consensus YSPTSPS) = ADP + H+ + RNA polymerase II large subunit phosphoserine (position 5).

Identifier: GO:0140836
Synonyms: RNA polymerase II C-terminal domain S5 kinase activity
Parent terms: is a RNA polymerase II CTD heptapeptide repeat kinase activity
Aspect: molecular function
Evidence codes: ISO sequence orthology; ISS sequence or structural similarity

Genes annotated directly (3):
- Cdk11b (cyclin-dependent kinase 11B): enables, ISS; ISO
- Cdk11bl1 (cyclin-dependent kinase 11B like 1): enables, ISO
- Cdk7 (cyclin-dependent kinase 7): enables, ISS; ISO
